regulation of chromatin binding (GO:0035561)
Drosophila melanogaster, FlyEnrichr library GO Biological Process GeneRIF

Set type: genes linked to the term through PubMed papers that mention both

Genes (12):
aop, Chro, Clamp, CTCF, fkh, Jarid2, nej, pnt, shep, TBPH, vig, vig2
